GRK1 (Homo sapiens): relations recorded in curated interaction databases

GRK1 interacts with ADRB2 (BioGRID) [PMID 8672451]; CALM1 (HPRD) [PMID 9753452]; CALM2 (HPRD) [PMID 9753452]; CALM3 (HPRD) [PMID 9753452]; CAV1 (BioGRID/HPRD) [PMID 10085129]; H2AZ2 (IntAct/BioGRID) [PMID 25852190]; MYCN (BioGRID) [PMID 35013218]; PDE6D (HPRD) [PMID 16473576]; RCVRN (BioGRID/HPRD) [PMID 9753452]; RHO (BioGRID/HPRD) [PMID 8617805, 11498053]; SNCA (BioGRID) [PMID 10852916]; SNCB (BioGRID) [PMID 10852916]; SNCG (BioGRID) [PMID 10852916].